# negative regulation of G1/S transition of mitotic cell cycle

Organism: Danio rerio
Source: Gene Ontology annotations
Aspect: biological process
Evidence codes: IBA biological aspect of ancestor; ISS sequence or structural similarity

Any signaling pathway that decreases or inhibits the activity of a cell cycle cyclin-dependent protein kinase to modulate the switch from G1 phase to S phase of the mitotic cell cycle.

Genes annotated directly (6):
- myo16 (myosin XVI): involved in, IBA
- kank2 (KN motif and ankyrin repeat domains 2): involved in, IBA
- dlg1a (discs large MAGUK scaffold protein 1a): involved in, ISS
- cdkn1ba (cyclin dependent kinase inhibitor 1Ba): involved in, IBA
- dlg1b (discs large MAGUK scaffold protein 1b): involved in, ISS
- e2f7 (E2F transcription factor 7): involved in, ISS

Further genes annotated to more specific terms (2):
ccnd1 waca

Identifier: GO:2000134
Parent terms: is a negative regulation of mitotic cell cycle phase transition; is a negative regulation of cell cycle G1/S phase transition; is a regulation of G1/S transition of mitotic cell cycle
Regulates: negatively regulates G1/S transition of mitotic cell cycle
Child terms with annotated genes: mitotic G1/S transition checkpoint signaling (2)
